# protein refolding

Organism: Bos taurus
Source: Gene Ontology annotations
Aspect: biological process
Evidence codes: IBA biological aspect of ancestor; IDA direct assay; IEA electronic annotation; ISS sequence or structural similarity

The process carried out by a cell that restores the biological activity of an unfolded or misfolded protein, using helper proteins such as chaperones.

Genes annotated directly (7):
- DNAJA4 (DnaJ heat shock protein family (Hsp40) member A4): involved in, IBA; IEA
- SDF2L1 (stromal cell derived factor 2 like 1): involved in, IEA
- HSPD1 (heat shock protein family D (Hsp60) member 1): involved in, IEA
- SDF2 (stromal cell derived factor 2): involved in, IEA
- HSPA1L (heat shock 70kDa protein 1-like): involved in, IBA; IEA
- HSPA6 (heat shock protein family A (Hsp70) member 6): involved in, IBA; IEA
- HSPA1A (heat shock protein family A (Hsp70) member 1A): involved in, ISS; IBA

Genes annotated directly: involved in, IBA (10):
CRYAB HSPA13 DNAJA2 HSPA8 HSPB6 HSPA2 HSPB1 HSPA14 HSPA5 HSPA9

Shown not to apply (1):
- CRYAA (crystallin alpha A): involved in, IDA PMID:7487869

Identifier: GO:0042026
Parent terms: is a protein folding
